Organism: Homo sapiens
Source: miEAA, GO Annotations indirect mature

microRNAs (63):
hsa-miR-4252 hsa-miR-4639-3p hsa-miR-3689a-3p hsa-miR-766-3p hsa-miR-5688 hsa-miR-377-5p hsa-miR-7851-3p hsa-miR-4257 hsa-miR-7106-5p hsa-miR-650 hsa-miR-4728-5p hsa-miR-9-5p hsa-miR-6511a-5p hsa-miR-149-3p hsa-miR-3652 hsa-miR-6512-3p hsa-miR-5698 hsa-miR-4793-3p hsa-miR-143-5p hsa-miR-6794-3p hsa-miR-455-3p hsa-miR-122-5p hsa-miR-6086 hsa-miR-877-3p hsa-miR-6785-5p
hsa-miR-6779-5p hsa-miR-4293 hsa-miR-4284 hsa-miR-2467-3p hsa-miR-1273h-5p hsa-miR-142-3p hsa-miR-495-3p hsa-miR-6780a-5p hsa-miR-6807-5p hsa-miR-1910-3p hsa-miR-424-3p hsa-miR-603 hsa-miR-16-5p hsa-miR-3664-5p hsa-miR-7703 hsa-miR-5190 hsa-miR-7-1-3p hsa-miR-508-5p hsa-miR-1307-3p hsa-miR-3192-5p hsa-miR-6799-5p hsa-miR-3689b-3p hsa-miR-6499-3p hsa-miR-3135b hsa-miR-1827
hsa-miR-504-3p hsa-miR-7-2-3p hsa-miR-6720-5p hsa-miR-3689c hsa-miR-490-3p hsa-miR-4430 hsa-miR-6883-5p hsa-miR-6741-3p hsa-miR-1304-3p hsa-miR-30b-3p hsa-miR-3612 hsa-miR-6516-5p hsa-miR-4638-5p

microRNA set: myosin II filament disassembly (GO:0031037)
